# EPI-2602-1 (COPS3)

Organism: Homo sapiens
Source: Harmonizome dataset NURSA Protein Complexes
Set type: protein complex
Association: protein-protein complex associations by identification of protein in complex recovered using IP-MS
Measurement: protein complex by immuno-precipitation followed by mass spectrometry

Genes (109):
- HNRNPD (heterogeneous nuclear ribonucleoprotein D)
- UBA1 (ubiquitin like modifier activating enzyme 1)
- RUVBL2 (RuvB like AAA ATPase 2)
- TUBA3E (tubulin alpha 3e)
- SF3B4 (splicing factor 3b subunit 4)
- PCNA (proliferating cell nuclear antigen)
- TRIM28 (tripartite motif containing 28)
- COPS3 (COP9 signalosome subunit 3)
- FEN1 (flap structure-specific endonuclease 1)
- HMGN5 (high mobility group nucleosome binding domain 5)
- ABCF3 (ATP binding cassette subfamily F member 3)
- TUBB2A (tubulin beta 2A class IIa)
- POLD2 (DNA polymerase delta 2, accessory subunit)
- RAVER1 (ribonucleoprotein, PTB binding 1)
- ALDOA (aldolase, fructose-bisphosphate A)
- RBBP7 (RB binding protein 7, chromatin remodeling factor)
- YWHAQ (tyrosine 3-monooxygenase/tryptophan 5-monooxygenase activation protein theta)
- COPS7A (COP9 signalosome subunit 7A)
- TUBB (tubulin beta class I)
- TUBB4B (tubulin beta 4B class IVb)
- NDRG1 (N-myc downstream regulated 1)
- YBX3 (Y-box binding protein 3)
- COPS5 (COP9 signalosome subunit 5)
- CCT7 (chaperonin containing TCP1 subunit 7)
- PCBP3 (poly(rC) binding protein 3)
- ANXA2 (annexin A2)
- ENO1 (enolase 1)
- XRCC6 (X-ray repair cross complementing 6)
- UBE2R2 (ubiquitin conjugating enzyme E2 R2)
- API5 (apoptosis inhibitor 5)
- FUBP1 (far upstream element binding protein 1)
- HSPA6 (heat shock protein family A (Hsp70) member 6)
- GABPA (GA binding protein transcription factor subunit alpha)
- TAF10 (TATA-box binding protein associated factor 10)
- TKT (transketolase)
- GAPDH (glyceraldehyde-3-phosphate dehydrogenase)
- PHGDH (phosphoglycerate dehydrogenase)
- IPO5 (importin 5)
- VPS72 (vacuolar protein sorting 72 homolog)
- NFIC (nuclear factor I C)
- RFC3 (replication factor C subunit 3)
- COPS6 (COP9 signalosome subunit 6)
- TPM3 (tropomyosin 3)
- PARP1 (poly(ADP-ribose) polymerase 1)
- NUMA1 (nuclear mitotic apparatus protein 1)
- FASN (fatty acid synthase)
- PKM (pyruvate kinase M1/2)
- SP1 (Sp1 transcription factor)
- HNRNPA1 (heterogeneous nuclear ribonucleoprotein A1)
- CKAP5 (cytoskeleton associated protein 5)
- HSPA1B (heat shock protein family A (Hsp70) member 1B)
- HSPA5 (heat shock protein family A (Hsp70) member 5)
- GTF2I (general transcription factor IIi)
- HNRNPU (heterogeneous nuclear ribonucleoprotein U)
- PSMC2 (proteasome 26S subunit, ATPase 2)
- MATR3 (matrin 3)
- HNRNPCL1 (heterogeneous nuclear ribonucleoprotein C like 1)
- TARDBP (TAR DNA binding protein)
- PCBP2 (poly(rC) binding protein 2)
- EFHD2 (EF-hand domain family member D2)
- EIF4A2 (eukaryotic translation initiation factor 4A2)
- HSPB1 (heat shock protein family B (small) member 1)
- CPSF7 (cleavage and polyadenylation specific factor 7)
- MAGED2 (MAGE family member D2)
- POU2F3 (POU class 2 homeobox 3)
- TCOF1 (treacle ribosome biogenesis factor 1)
- RBMX (RNA binding motif protein X-linked)
- COPS4 (COP9 signalosome subunit 4)
- HNRNPR (heterogeneous nuclear ribonucleoprotein R)
- PTBP1 (polypyrimidine tract binding protein 1)
- ARHGAP1 (Rho GTPase activating protein 1)
- SMARCC2 (SWI/SNF related BAF chromatin remodeling complex subunit C2)
- DDB1 (damage specific DNA binding protein 1)
- GIGYF2 (GRB10 interacting GYF protein 2)
- PLIN3 (perilipin 3)
- EIF4A1 (eukaryotic translation initiation factor 4A1)
- TOP2A (DNA topoisomerase II alpha)
- GPI (glucose-6-phosphate isomerase)
- ACTG1 (actin gamma 1)
- GPS1 (G protein pathway suppressor 1)
- COPS7B (COP9 signalosome subunit 7B)
- SARNP (SAP domain containing ribonucleoprotein)
- RUVBL1 (RuvB like AAA ATPase 1)
- DSP (desmoplakin)
- TUBB6 (tubulin beta 6 class V)
- MAD1L1 (mitotic arrest deficient 1 like 1)
- CUL4A (cullin 4A)
- POLR1G (RNA polymerase I subunit G)
- CLIC1 (CLIC family member 1)
- MKI67 (marker of proliferation Ki-67)
- RAD50 (RAD50 double strand break repair protein)
- CCT6A (chaperonin containing TCP1 subunit 6A)
- SHC2 (SHC adaptor protein 2)
- LDHB (lactate dehydrogenase B)
- WTAP (WT1 associated protein)
- HSPA8 (heat shock protein family A (Hsp70) member 8)
- ACTG2 (actin gamma 2, smooth muscle)
- HSP90AA1 (heat shock protein 90 alpha family class A member 1)
- HSP90AB1 (heat shock protein 90 alpha family class B member 1)
- EEF2 (eukaryotic translation elongation factor 2)
- COPS2 (COP9 signalosome subunit 2)
- SRRT (serrate, RNA effector molecule)
- NIBAN2 (niban apoptosis regulator 2)
- HNRNPK (heterogeneous nuclear ribonucleoprotein K)
- AHNAK (AHNAK nucleoprotein)
- DNM2 (dynamin 2)
- KIF23 (kinesin family member 23)
- HSPA2 (heat shock protein family A (Hsp70) member 2)
- LMNA (lamin A/C)
